Organism: Homo sapiens
Source: Harmonizome dataset CM4AI U2OS Cell Map Protein Localization Assemblies
Set type: biological term
Association: protein-biological term associations from integrated AP-MS interactions and IF imaging
Measurement: association by data aggregation

Genes (62):
ADCK5, ATXN10, C19orf38, C3orf18, CCNB2, CD68, CDK5RAP3, CDS2, CIP2A, COMT, COMTD1, DDX20, DOCK5, EFNB1, EIF2B1, EIF2B3, EIF2B4, EIF2B5, EXOC7, EXOC8, FAM114A2, FHIP1A, GCN1, GEMIN4, GPR17,
HIP1R, HOOK3, IGSF8, IKBKB, IKBKG, IPO9, IRF9, KIF14, KNTC1, KPNB1, LTN1, MOSPD2, MTOR, NCDN, NF1, PEX19, PHKA1, PLAA, PPP2R5E, RGPD1, RIGI, SCGN, SMG9, SNF8, SSTR2,
TBC1D9, TELO2, TMEM258, TTI2, UCKL1, UMPS, UNC13D, UNC45A, VAC14, VPS50, VPS51, ZW10

Set: No annotation - 7
